ICD10 malignant neoplasm of prostate C61
Homo sapiens, Enrichr library UK Biobank GWAS v1

Set type: genes mapped to variants associated with a trait
Resource: https://www.ukbiobank.ac.uk/tag/gwas/

Genes (23):
- BHLHA15 (basic helix-loop-helix family member a15)
- BIK (BCL2 interacting killer)
- EHBP1 (EH domain binding protein 1)
- HNF1B (HNF1 homeobox B)
- HOXB9 (homeobox B9)
- IRX4 (iroquois homeobox 4)
- JAZF1 (JAZF zinc finger 1)
- KLK3 (kallikrein related peptidase 3)
- KRT78 (keratin 78)
- MSMB (microseminoprotein beta)
- MYEOV (myeloma overexpressed)
- NKX3-1 (NK3 homeobox 1)
- NUDT11 (nudix hydrolase 11)
- POU5F1B (POU class 5 homeobox 1B)
- RFX6 (regulatory factor X6)
- SHROOM2 (shroom family member 2)
- SKIL (SKI like proto-oncogene)
- SLC22A1 (solute carrier family 22 member 1)
- TERT (telomerase reverse transcriptase)
- TET2 (tet methylcytosine dioxygenase 2)
- TEX11 (testis expressed 11)
- TH (tyrosine hydroxylase)
- VAMP8 (vesicle associated membrane protein 8)
